Organism: Homo sapiens
Source: ChEA3 tissue library, muscle
Content: genes co-expressed with the factor in samples of this tissue

Co-expressed genes (300):
PHF2, KMT2D, AHDC1, ZNF592, RANBP10, EHBP1L1, CREBBP, ARHGEF7, SRCAP, SEC14L1, DYSF, MLLT6, KSR1, MEF2D, MLXIP, MAU2, IQSEC1, PRR12, DIP2C, SETD1A, KMT2B, NFIC, LARP4B, MARF1, ZNF423,
RPTOR, PACS2, SETD1B, ULK1, CCDC97, NCOR2, BRD1, SUN1, ZNF142, PKD1P6, MAST2, FOXJ2, SYMPK, TMEM94, NPIPA1, ZC3H4, STIM1, ATG2A, PNPLA7, PKD1, DOCK6, DGKZ, TNK2, SYVN1, EEF2K,
RYR1, ROBO4, RERE, MYH14, NFATC1, CBFA2T3, RAPGEF1, MECP2, BRD4, TAF4, NFIX, PRKACA, CD34, GIGYF1, HSPA12B, ZNF276, RXRA, MAML1, BRF1, ZNF213, LRIG1, IGHMBP2, SCN4A, TPPP, ZHX2,
BRD3, RGMA, CICP14, PLEKHM2, GBF1, BIN1, EP400, GRK2, AKT2, GPRC5B, AGPAT3, EPS15L1, TESK1, CCDC88C, SPEN, ELL, PIK3C2B, CCDC9B, SRPK3, BLCAP, DAB2IP, KLHL21, SHANK3, CAMSAP1, TBC1D17,
PCIF1, CACNB1, OBSCN, MCM3AP, NFE2L1, FLII, SOX13, TUBGCP6, OSBP, TNNT3, TPM2, CYTH1, CELSR2, TJAP1, DENND4B, FAM193A, KANSL3, DUSP7, NPLOC4, CAMTA2, SPEG, MAMSTR, PROB1, RUSC2, HIF1AN,
TRAPPC9, FBXO31, UNKL, THRA, DGCR8, SEMA4D, ITPKB, SBK1, INTS11, DCAF5, SPTB, SIK3, UCP2, SYPL2, TTYH2, COBL, CLUH, GGA3, MAP4, BRPF3, EXOC3, ZBTB47, UBN1, CDK5RAP2, ARHGAP27,
FBRSL1, ARHGEF15, ZNRF1, CECR2, USP36, ATP2B2, STAT5B, FYCO1, ZCCHC14, CUEDC1, MED12, KREMEN1, TPCN1, PXN, PRX, TNNC2, MAPT, CARM1, ARHGEF10L, RALGDS, MAST3, RASD2, TOB2, ASB16, PER1,
PPP6R2, NPIPB3, FAM53B, PPIL2, PDE4A, PCDH1, SP2, NOTCH4, PILRB, ZBTB40, RNF10, HCFC1, MIDEAS, MAP2K3, CDH5, CBX7, YWHAG, PDGFB, WDTC1, RBM33, ESAM, INTS1, USP19, CASKIN2, CAMK2B,
GTF2IRD1, PCDH12, WIPF3, PTPN23, SEMA6C, CACNG1, UBAP1L, WNK2, BCL6, LSM14B, RP11-231C14.4, PRDM2, CDK11B, TLE1, TNRC6C, MBD6, PEX5, DLGAP4, TACC2, TEAD4, CARNS1, TOM1, MAF, MAP3K14, MAVS,
RPAP1, ADCY4, UBQLN4, KCNT1, MAP2K7, TCEA3, SLC17A7, MYO18A, PDE2A, RP11-797H7.1, FHOD1, TADA2B, ATXN1L, SPTBN4, MED25, MYL11, PPP2R3B, SRL, KLHL30, GPATCH8, POU6F1, TMEM201, SFSWAP, DOP1B, ALS2CL,
MYO15B, FRMPD1, VAPB, C10orf71, MTMR3, RP11-291L22.9, FGD5, ATG9A, EZH1, MADD, PACSIN3, POM121, ABTB1, HECTD3, RASA4, CEP68, UBE3B, TSC2, ADCY1, PATL1, NEURL1, ZNF783, ATP2A1, CHRND, MYBPC2,
MOB3C, ATXN7L2, H6PD, ZBTB18, RAPGEF3, DENND1A, MN1, EEPD1, RGP1, PIP4K2B, MED24, DIPK2B, UBE2O, SPNS2, ILRUN, SRRM2, ZER1, FOXO4, MVB12B, TRAK1, VPS4A, GATAD2B, ARHGEF37, D2HGDH, FBXW4

Transcription factor: KDM2A (lysine demethylase 2A)
